Organism: Homo sapiens
Source: DisGeNET, all sources
Class: Disease or Syndrome

Score 0.1 to 0.3 (3):
ABCA4, PRPH2, FAM111A

Score below 0.1, mostly text-mined (46):
BEST1, PLXNA2, CRB1, MYP2, PROM1, EFEMP1, ELOVL4, CFH, PRPH, TIMP3, TST, AIPL1, MFSD8, CERKL, ALDH3A2, BBS1, CX3CR1, FBN2, GPX3, GSTP1, GUCA1A, INS, LIPC, LRP2, SMAD4,
MCDR1, NHS, RDH5, RPE, RPE65, VEGFA, FADS2, NR2E3, ZFYVE26, HRURF, BCO1, CNGB3, ABCG5, CCDC102B, AMN, PRXL2A, CYP2U1, DRAM2, MCDR3, GUCY2EP, CCR2

Disease: Disorder of macula of retina
UMLS: C0730362
